microRNA set: mir-587
Organism: Homo sapiens
Source: miEAA, miRBase Family precursor

microRNAs (1):
- hsa-mir-587
